Organism: Homo sapiens
Source: miEAA, NPInter precursor

microRNAs (3):
- hsa-mir-191
- hsa-mir-32
- hsa-mir-421

microRNA set: ASH1L-AS1
